Organism: Homo sapiens
Source: Harmonizome dataset DisGeNET Gene-Disease Associations
Set type: disease
Association: gene-disease associations curated from genetic association studies
Measurement: genetic association by data aggregation from genome-wide association and other genetic association studies

Genes (65):
APP, ATMIN, ATP6AP2, AXIN2, BECN1, BMP1, BMP4, BRAF, CD274, CELSR1, CELSR2, CKAP4, COL1A1, CTHRC1, CTNNB1, CXCR6, DAAM1, DAAM2, DHFR, DHPS, DKK1, DVL3, EMP1, FZD6, GAD1,
GNA11, GNA12, GNAQ, GPX1, IL1B, IL4, LRRFIP1, LURAP1, MAP2K7, MAP3K7, MDM2, MT-CYB, NEK2, NF1, OFD1, PDCD1, PGPEP1, PKHD1, PLEKHA4, PRCP, PRICKLE1, PTK7, RAC1, RHOA, ROR2,
RORA, RPE65, SCRIB, SEC24B, SMURF1, STAT3, TES, TP53, TP63, UVRAG, VANGL2, WIPF2, WNT11, WNT4, WNT5A

Gene set: Papillary Craniopharyngioma
Link: https://www.disgenet.org/browser/0/1/0/C0431128
